Phenotype: Urolithiasis
Species: Homo sapiens
Database: Human Phenotype Ontology gene annotations
Description: Renal stones are formed within the kidneys, and this is called nephrolithiasis. Urolithiasis is a condition that occurs when these stones exit the renal pelvis and move into the remainder of the urinary collecting system, which includes the ureters, bladder, and urethra.
Identifier: HP:0034368
Parent terms: is a Abnormal ureter morphology

Genes with this phenotype in their diseases (5):
- APRT (adenine phosphoribosyltransferase): adenine phosphoribosyltransferase deficiency (OMIM:614723, 1/1)
- GSN (gelsolin): Finnish type amyloidosis (OMIM:105120, 2/7)
- NDC1 (NDC1 transmembrane nucleoporin): neurodevelopmental disorder with achalasia, polyneuropathy, and alacrima (OMIM:621328, 2/7)
- PRPS1 (phosphoribosyl pyrophosphate synthetase 1): phosphoribosylpyrophosphate synthetase superactivity (OMIM:300661, 1/1)
- SLC22A12 (solute carrier family 22 member 12): hypouricemia, renal 1 (OMIM:220150, 2/2)
